Organism: Homo sapiens
Source: miEAA, NPInter mature

microRNAs (43):
- hsa-miR-1179
- hsa-miR-1180-3p
- hsa-miR-1264
- hsa-miR-1297
- hsa-miR-130b-3p
- hsa-miR-138-2-3p
- hsa-miR-141-3p
- hsa-miR-144-3p
- hsa-miR-200a-3p
- hsa-miR-205-3p
- hsa-miR-216a-3p
- hsa-miR-219a-5p
- hsa-miR-22-3p
- hsa-miR-26a-2-3p
- hsa-miR-26b-3p
- hsa-miR-27b-3p
- hsa-miR-301a-3p
- hsa-miR-301b-3p
- hsa-miR-3065-3p
- hsa-miR-3133
- hsa-miR-3148
- hsa-miR-320e
- hsa-miR-361-3p
- hsa-miR-3681-3p
- hsa-miR-369-3p
- hsa-miR-376a-3p
- hsa-miR-376b-3p
- hsa-miR-376c-3p
- hsa-miR-379-3p
- hsa-miR-410-3p
- hsa-miR-4269
- hsa-miR-4275
- hsa-miR-4310
- hsa-miR-454-3p
- hsa-miR-495-3p
- hsa-miR-498-5p
- hsa-miR-506-3p
- hsa-miR-519e-3p
- hsa-miR-548c-3p
- hsa-miR-551b-3p
- hsa-miR-558
- hsa-miR-5688
- hsa-miR-664a-3p

microRNA set: FAM200B
